Organism: Homo sapiens
Source: miEAA, miRWalk GO mature

microRNAs (11):
hsa-miR-93-3p, hsa-miR-324-3p, hsa-miR-181a-5p, hsa-miR-335-5p, hsa-miR-484, hsa-miR-222-3p, hsa-miR-124-3p, hsa-miR-373-3p, hsa-miR-615-3p, hsa-miR-1229-3p, hsa-miR-23b-3p

microRNA set: GO0030856 regulation of epithelial cell differentiation
